Organism: Homo sapiens
Source: Enrichr library Rummagene signatures
Set type: gene sets mined from supplementary tables of open-access papers
Resource: https://rummagene.com/

Labelled up (24):
- ADRA1A (adrenoceptor alpha 1A)
- APLNR (apelin receptor)
- CALCR (calcitonin receptor)
- CHRNA1 (cholinergic receptor nicotinic alpha 1 subunit)
- FPR2 (formyl peptide receptor 2)
- FPR3 (formyl peptide receptor 3)
- GABRA1 (gamma-aminobutyric acid type A receptor subunit alpha1)
- GABRA4 (gamma-aminobutyric acid type A receptor subunit alpha4)
- GABRB2 (gamma-aminobutyric acid type A receptor subunit beta2)
- GABRB3 (gamma-aminobutyric acid type A receptor subunit beta3)
- GLRA3 (glycine receptor alpha 3)
- GRIA1 (glutamate ionotropic receptor AMPA type subunit 1)
- GRIN1 (glutamate ionotropic receptor NMDA type subunit 1)
- GRIN2B (glutamate ionotropic receptor NMDA type subunit 2B)
- GRM3 (glutamate metabotropic receptor 3)
- GRM5 (glutamate metabotropic receptor 5)
- NPFFR2 (neuropeptide FF receptor 2)
- OPRM1 (opioid receptor mu 1)
- OXTR (oxytocin receptor)
- P2RY10 (P2Y receptor family member 10)
- P2RY2 (purinergic receptor P2Y2)
- PRLR (prolactin receptor)
- PTAFR (platelet activating factor receptor)
- S1PR1 (sphingosine-1-phosphate receptor 1)

Gene set: PMC7772531-mmc1.xlsx-DOWN GBM - UP ACBRI371-Neuroactive Ligand-Receptor Interaction
Study: PMC7772531
